Organism: Mus musculus
Source: DoRothEA, low-confidence levels D and E
Confidence scale: A (highest, curated) to E (lowest, predicted from motifs or co-expression)

Confidence E, positive mode of regulation (448):
Xrn1 Airim Dis3l Rev1 Cacul1 Poli Pyroxd1 Zfp644 Rbm41 Ice1 Map3k2 Ythdc2 Cbll1 Cdc14a Tubgcp5 Secisbp2 Gnpda2 Ddx20 Rttn Zzz3 Fam199x Atr Fbxo30 Aste1 Ash1l
Ubxn4 Klhl28 Chd9 Ddx52 Nhlrc2 Ppp6r3 Zmynd11 Ppp4r3b Wdr11 Tasor2 Pggt1b Gosr1 Polr2b Nipbl Ccp110 Ptar1 Zfp354c Ipo8 Fktn Tgfbrap1 Ss18 Zdhhc17 Cdc27 Ccdc39 Zfp317
Itch Zfp292 Socs6 Wdr35 Tbp Mtrr Ttc21b Lonp2 Zfp800 Slc30a6 2310057M21Rik Synj2bp Prpf40a Mcph1 Ubp1 Ccnt1 Miga1 Kcnip4 Ufl1 Fem1b Ice2 Tyw3 Washc4 Smad5 Masp2
Rprd1b Cnot6 Nup133 Gpatch8 Casp8ap2 Atp6v1f Zfp326 Zkscan8 Zc3h12c Senp1 Tlk2 U2surp Slu7 Thoc2 Tnrc6a Kdm3b Cfap418 Tmem209 Rif1 Mtmr4 Rbm27 Xiap Mettl14 Senp6 Nup205
Trappc8 Dis3 Krr1 Atg2b Sp4 Esco1 Zfp451 Btbd7 Srsf10 Adnp Zbtb24 Pphln1 Bclaf1 Vps36 Rbsn Baz2b Klhl20 Alkbh8 Trmt5 Zfp597 Usp8 Arid4b Fsaf1 Lemd3 Mtx3
Fubp3 Phf3 Zfp12 Usp45 Med13 Dpy19l3 Dicer1 Fam76b Rbak Noc3l Tpp2 Zfp791 Trpm7 Cbx5 Ino80d G2e3 Psmd5 Aqr Cox11 Zfp94 Naa30 Prtg Wdr33 Asb7 Ddx46
Rabep1 Naa25 Tgs1 Ccdc186 Phf20l1 Usp14 Zmym2 Dcaf17 Relch Thrap3 Otud6b Nol9 Sart3 Zfp664 Wapl Ipo9 Nf1 Trip11 Nol11 Rpp14 Setdb1 Nudt21 Cep120 Dhx36 Gapvd1
Dync1li2 Zcchc4 Dmxl1 Zfp7 Utp20 Cdc23 Pikfyve Eif2b1 Tmem161b Akap11 Brwd3 Api5 Ankrd49 Ctdspl2 5730455P16Rik Angel2 Cul5 Tbk1 Trim23 Palb2 Saal1 Sike1 Ap4e1 Rbbp4 Tm2d1
Setd2 Foxj3 Ranbp6 Aasdhppt Fam217b Med23 Zbtb44 Fbxo38 Snx13 Mdn1 Gopc Gorab Secisbp2l Cdc40 Ercc4 Exoc1 Top2b Acvr2a Supt16 Nup160 Tmx3 Ralgapb Ankib1 Usf3 Scyl3
Tnks Cog3 3110001I22Rik Zc3h8 Cilk1 Ireb2 Cog2 Brwd1 Wrn Zscan29 Wdr36 Wdr75 Ppip5k2 Trnt1 Guf1 Usp16 Tstd2 Setd6 Pex1 Utp25 Epc1 Saxo6 Nemf Zfp397 Ptpn4
Krit1 Rps6kb1 Vcpip1 Arfgef2 Ccdc25 Naa16 Kansl2 Rab11fip2 Usp1 Zbtb26 Zfp606 Atp6v0a2 Prpf4b Esf1 Tpr Mettl16 Gtf3c4 Rfx7 Dpp8 Zfp383 Rbm45 Fam120b Frs2 Pkn2 Mier3
Virma Phip Dnm1l Vps13b Dop1a Trim44 Smad2 Purb Zmym4 Dnajc24 Dyrk1a Ndc1 Mphosph10 Paxip1 Rcor3 Tmed8 Rab3gap2 Tasor Prkaa1 Mon2 Brap Xpo4 Nup155 Mtpap Fryl
Zfp770 Rad50 Rpap2 Lmbrd2 Fndc3a Bdp1 Trmt13 Proser1 Tnpo1 Ube3a Slc35a3 Alg10 Man1a2 Mysm1 Ints2 Heatr1 Mtmr9 Taf1 Dnajb14 Mblac2 Lnpep Polr3f BC048403 Pik3c3 Fan1
Fastkd2 Edrf1 Etaa1 Ibtk Hmg20a Nol8 Arhgap12 Rictor Gtf3c3 Appbp2 Zfp24 Sbno1 Sltm Utp23 Coil Stxbp5 Upf2 Tyw5 Kctd18 Myo9a Cul4a Fnip1 Sirt1 Zfp398 Ddx42
Ltn1 Spdl1 Ing3 Scaf11 Gtpbp10 Zbtb43 Qtrt2 Cep350 Ankrd17 Nkapd1 Stam2 Rsbn1 Smad4 Nup54 Ncbp1 Rc3h2 Nr2c2 Rabl3 Obi1 Slc25a46 Elmod2 Tmtc3 Zfp148 Nom1 Ylpm1
Sos2 Smarcad1 Rest Smc3 Usp47 Ubr2 Tbcel Ino80 Togaram1 Trappc11 Zfp280c Dcp1a Usp33 Phc3 Tsn Zbtb41 Zc3h14 Chd6 Zfp30 Cep295 Smcr8 Scaf8 Nfx1 Mapkapk5 Skic3
Cenpc1 Slc25a36 Trim33 Thumpd3 Zscan25 Dhx29 Vma21 Psip1 Rspry1 Tnrc6b Bod1l Taf2 Trappc13 Gabpa Nae1 Fhip2a Anapc1 Qser1 Haus6 Clock Cnot7 Rnmt Zscan12 Polk Arid2
Vapb Gtf2h3 Lats1 Ube4a Rmp64 Als2 Rbm26 Chd8 Tada1 Thumpd1 Zfp740 Rsbn1l Zbtb6 Tubgcp3 D16Ertd472e Avl9 Mga Mlh3 Fbxw2 Birc6 Mfn1 Topbp1 Fbxo3

Transcription factor: Zfp507 (zinc finger protein 507)
